delgocitinib
Homo sapiens, DrugCentral

Targets (5):
- ROCK2 (Rho associated coiled-coil containing protein kinase 2): inhibitor; pIC50 6.58; kinase
- TYK2 (tyrosine kinase 2): inhibitor; mechanism of action; pIC50 7.24; kinase
- JAK1 (Janus kinase 1): inhibitor; mechanism of action; pIC50 8.55; kinase
- JAK2 (Janus kinase 2): inhibitor; mechanism of action; pIC50 8.58; kinase
- JAK3 (Janus kinase 3): inhibitor; mechanism of action; pIC50 7.89; kinase
